ZNF688 (zinc finger protein 688)
Homo sapiens, ChEA3 tissue library, colon

Content: genes co-expressed with the factor in samples of this tissue

Co-expressed genes (300):
HAGH, COX6B2, CFAP410, NOXO1, CCDC107, APOBEC3D, REX1BD, FAAH, NEUROD2, ADCK5, SDR39U1, AC006509.7, NUDT22, SMIM22, RP11-113I24.1, LTC4S, SLC49A3, IKBKB, SIGIRR, VRK3, ELMO3, GDPGP1, ZNF397, ARFRP1, NDRG2,
SLC26A6, THAP7, LHPP, PABPN1, HINT2, PEX11G, IL9R, MT3, GABARAP, NAGLU, MXD3, IGSF8, PPM1N, POLE4, GAPDHP63, PSMB10, SIGLEC11, SH3GLB2, TMEM265, MICOS13, CNKSR2, CLEC3B, PNPLA7, FOXD2, SLC2A4,
PCDHB1, NUDT6, GABBR2, MCRIP2, TPM3P1, SH3BP1, RNF130, CWC15, NCBP2AS2, LRTM1, LRRC4C, SMUG1, KRT84, COX7B, TMEM102, LRPAP1, MIR1199, SDHAP1, CH507-42P11.1, SYT14, AGTRAP, NUDT8, C11orf52, HSPBP1, PRMT7,
GAPDHP40, C15orf61, EFNA4, GADD45G, SELENOM, TOP6BL, CASP9, C16orf89, RP11-154D6.2, RARRES2, IGKV1-12, GAPDHP2, ZMAT5, DPP3, MED31, NDUFS8, MDP1, SENP8, IKBKG, CIBAR1P2, CRBN, DHRSX, PRR34, THAP3, NDUFB2,
VPS37B, KIAA0513, KRT8P43, SPSB1, PLA2G10, PCSK1N, WDR13, KRTCAP2, IFI27L2, LEMD2, RPS6KB2, BLNK, DECR2, TNFRSF14, RNF181, SNAP23P1, MMAB, RP11-567M21.3, C1QTNF12, RP5-878I13.1, FN3K, PMVK, SPDEF, IDUA, C19orf25,
DHRS7B, FBXL8, TZMP1, SWSAP1, PYCARD, GPR108, SNX15, OAF, MARK2, TNFRSF25, PLD5, COX16, TMEM234, GGT6, NMNAT1, MTCO2P12, VAMP8, HSD17B1, TEN1, SMIM7, PDK2, RCE1, TYROBP, CLVS1, KRT8P34,
SUMF1, RABAC1, MIXL1, TMEM238, RNF126, RPSAP48, RWDD3, FIS1, ANAPC11, ZDHHC4, LPCAT4, CD320, ENHO, IMP3, ANKZF1, NDUFC1, UBOX5, AC009967.3, BLVRB, TRAPPC5, RP5-862P8.3, MAGIX, DOC2A, SPATC1L, IGHMBP2,
RPL7P59, NPEPL1, CIB1, QTRT1, NTNG1, ACTL10, ELOB, FAM107A, ZNF444, ACTR1B, TMEM238L, COMMD4, NKX3-1, RP11-266I3.1, UQCR10, HIC1, FKBP7, RP11-16L9.1, OCEL1, CNNM2, BCDIN3D, EIF1, SCAND1, ILKAP, NDUFB4P1,
TCIRG1, BSCL2, IGKV1-9, HSP90AB3P, BCKDHA, TMX2-CTNND1, PRRT3, LRRC37A5P, SIK3, GFRA3, IGKV1-33, KRT18P34, POLR3GL, PIP4P2, LAMTOR2, LY6G5B, SNAPC5, ERN2, ARV1, CRACDL, PRIMPOL, MTCO1P15, NAP1L6P, IL15RA, MED30,
ATP5PO, RAD52, FBXL15, GIMAP1, MAIP1, MSS51, METTL25, NOG, KAZN, FHIP2B, MVP, TMEM35B, CC2D1A, OGFOD2, SINHCAFP3, ACOX3, ZSWIM4, ZBTB49, LRRC47, ABI3, DEDD, GSTT1, Z97634.3, UNK, NICOL1,
TLDC2, TMEM25, FKBP1C, FLT3LG, C8orf88, ANXA2P2, HLA-F, TMEM53, ING2, AC096664.1, HRCT1, ABHD14A, AIF1, RIC8B, U2AF1, HEATR3, TTC39C, BOLA2B, HSD17B10, COX7A2, HGH1, KRT18P14, EXD3, RCN3, RAB40B,
MANBAL, ZNF429, TIMM10B, COX8A, GALK1, XYLT2, SCNM1, LYPD4, SLC67A1-AS, YWHAZP4, C21orf58, MRPS6, RNASEL, ENO4, MFSD6L, LPAR5, FAM3A, INTS15, CREB3L4, CLYBL, TSLIG3C, CTD-2006C1.13, ZNF596, COMTD1, AAMP
